# Cancer cell, Ovary, Ovarian Cancer

Organism: Homo sapiens
Source: CellMarker 2.0
Tissue: Ovary
Condition: Ovarian Cancer

Marker genes (13):
- Ecadherin: experiment (PMID 32193378)
- EPCAM (epithelial cell adhesion molecule): experiment (PMID 35196078)
- KL6: single-cell sequencing (PMID 28111004)
- KL7: single-cell sequencing (PMID 28111004)
- KL8: single-cell sequencing (PMID 28111004)
- KRT7 (keratin 7): reported as CK7; experiment (PMID 32193378)
- MUC1 (mucin 1, cell surface associated): reported as KL-6; experiment (PMID 28111004)
- MUC16 (mucin 16, cell surface associated): reported as CA125; experiment (PMID 28111004, 31753019, 31825847, 35368151); single-cell sequencing (PMID 28111004)
- PAX8 (paired box 8): experiment (PMID 28111004, 32193378, 35196078); single-cell sequencing (PMID 28111004)
- PIK3CA (phosphatidylinositol-4,5-bisphosphate 3-kinase catalytic subunit alpha): experiment (PMID 35043008)
- SOX18 (SRY-box transcription factor 18): experiment (PMID 31825847)
- WFDC2 (WAP four-disulfide core domain 2): reported as HE4; experiment (PMID 32243841, 35196078)
- WT1 (WT1 transcription factor): experiment (PMID 28111004); single-cell sequencing (PMID 28111004)

Cell Ontology: CL:0001064
Papers: Single cell sequencing reveals heterogeneity within ovarian cancer epithelium and cancer associated stromal cells. Gynecologic oncology 2017 (PMID 28111004) | Dissociation of solid tumor tissues with cold active protease for single-cell RNA-seq minimizes conserved collagenase-associated stress responses. Genome biology 2019 (PMID 31623682) | BTLA blockade enhances Cancer therapy by inhibiting IL-6/IL-10-induced CD19 high B lymphocytes. Journal for immunotherapy of cancer 2019 (PMID 31753019) | A Study of High-Grade Serous Ovarian Cancer Origins Implicates the SOX18 Transcription Factor in Tumor Development. Cell reports 2019 (PMID 31825847) | Immunogenomic profiling determines responses to combined PARP and PD-1 inhibition in ovarian cancer. Nature communications 2020 (PMID 32193378) | Developing Organoids from Ovarian Cancer as Experimental and Preclinical Models. Stem cell reports 2020 (PMID 32243841) | Integrative genomic and transcriptomic analysis reveals immune subtypes and prognostic markers in ovarian clear cell carcinoma. British journal of cancer 2022 (PMID 35043008) | Longitudinal single-cell RNA-seq analysis reveals stress-promoted chemoresistance in metastatic ovarian cancer. Science advances 2022 (PMID 35196078)
